Organism: Rattus norvegicus
Source: Gene Ontology annotations
Aspect: biological process
Evidence codes: IDA direct assay; IEA electronic annotation; IMP mutant phenotype; ISO sequence orthology

Genes annotated directly (14):
- Prkaa1 (protein kinase AMP-activated catalytic subunit alpha 1): involved in, IDA PMID:11069105; IEA
- Arnt (aryl hydrocarbon receptor nuclear translocator): acts upstream of, ISO
- Psen1 (presenilin 1): involved in, IEA; ISO
- Htr2a (5-hydroxytryptamine receptor 2A): acts upstream of or within, ISO
- Hif1a (hypoxia inducible factor 1 subunit alpha): acts upstream of, ISO
- Mif (macrophage migration inhibitory factor): involved in, IMP PMID:11086030
- Gpd1 (glycerol-3-phosphate dehydrogenase 1): acts upstream of or within, ISO
- Slc4a4 (solute carrier family 4 member 4): acts upstream of, ISO
- Esrrb (estrogen-related receptor beta): involved in, IDA (occurs in cardiac muscle cell) PMID:24481529
- App (amyloid beta precursor protein): involved in, IEA; ISO
- Gck (glucokinase): involved in, IDA PMID:17553851
- Uchl1 (ubiquitin C-terminal hydrolase L1): involved in, IEA; ISO
- Myc (MYC proto-oncogene, bHLH transcription factor): involved in, IMP PMID:22842522
- Prkaa2 (protein kinase AMP-activated catalytic subunit alpha 2): involved in, IDA PMID:11069105; IEA

Genes annotated directly: involved in, ISO (9):
- Zbtb20 (zinc finger and BTB domain containing 20)
- Mlxipl (MLX interacting protein-like)
- Igf1 (insulin-like growth factor 1)
- Prxl2c (peroxiredoxin like 2C)
- Src (SRC proto-oncogene, non-receptor tyrosine kinase)
- P2rx7 (purinergic receptor P2X 7)
- Ins2 (insulin 2)
- Ifng (interferon gamma)
- Insr (insulin receptor)

Further genes annotated to more specific terms (1):
Pfkfb1

GO term: positive regulation of glycolytic process
Any process that activates or increases the frequency, rate or extent of glycolysis.
Identifier: GO:0045821
Synonyms: up regulation of glycolysis; up-regulation of glycolysis; upregulation of glycolysis
Parent terms: is a regulation of glycolytic process; is a positive regulation of purine nucleotide catabolic process; is a positive regulation of carbohydrate metabolic process; is a positive regulation of ATP metabolic process
Regulates: positively regulates glycolytic process
Child terms with annotated genes: positive regulation of glycolytic process through fructose-6-phosphate (1)
